# positive regulation of cell-cell adhesion mediated by cadherin

Organism: Canis lupus familiaris
Source: Gene Ontology annotations
Aspect: biological process
Evidence codes: IBA biological aspect of ancestor; IEA electronic annotation

Any process that activates or increases the frequency, rate or extent of cell-cell adhesion mediated by cadherin.

Genes annotated directly (4):
- SMAD7 (SMAD family member 7): involved in, IEA
- PTPRU (protein tyrosine phosphatase receptor type U): involved in, IEA
- DENND6A (DENN domain containing 6A): involved in, IBA; IEA
- FLOT1 (flotillin 1): involved in, IEA

Identifier: GO:2000049
Parent terms: is a positive regulation of cell-cell adhesion; is a regulation of cell-cell adhesion mediated by cadherin
Regulates: positively regulates cell-cell adhesion mediated by cadherin
